# sodium channel complex

Organism: Macaca mulatta
Source: Gene Ontology annotations
Aspect: cellular component
Evidence codes: IBA biological aspect of ancestor; IEA electronic annotation

An ion channel complex through which sodium ions pass.

Genes annotated directly (4):
- SCN5A (sodium voltage-gated channel alpha subunit 5): part of, IEA
- SCN1A (sodium voltage-gated channel alpha subunit 1): part of, IEA
- TRPM4 (transient receptor potential cation channel subfamily M member 4): part of, IEA
- SCNN1B (sodium channel epithelial 1 subunit beta): part of, IEA; IBA

Genes annotated directly: part of, IBA; IEA (4):
SCNN1A, SCNN1D, SCNN1G, UNC80

Further genes annotated to more specific terms (21):
SCN8A, NALCN, GRIK4, SCN2A, NALF1, GRIK2, CACNA1I, GRIK3, SCN10A, SCN4A, GRIK1, SCN11A, GRIK5, SCN4B, SCN3A, CACNA1G, SCN2B, CACNA1H, SCN9A, SCN3B, SCN1B

Identifier: GO:0034706
Parent terms: is a cation channel complex
Child terms with annotated genes: voltage-gated sodium channel complex (18); kainate selective glutamate receptor complex (5)
